spermatogenic failure 18
Xenopus laevis, Alliance of Genome Resources disease annotations

A spermatogenic failure that is characterized by sperm flagellar morphological abnormalities that has material basis in homozygous or compound heterozygous mutation in the DNAH1 gene on chromosome 3p21.

Identifier: DOID:0070165
Synonyms: SPGF18
Parent terms: is a autosomal recessive disease; is a spermatogenic failure
Evidence codes: IEA electronic annotation

Associated genes (1):
- dnah1.L (dynein axonemal heavy chain 1 L homeolog): implicated via orthology, IEA based on DNAH1 (Hsa)
